regulation of collagen catabolic process (GO:0010710)
Homo sapiens, miEAA, GO Annotations indirect mature

microRNAs (53):
- hsa-miR-769-5p
- hsa-miR-183-3p
- hsa-miR-4720-5p
- hsa-miR-4697-3p
- hsa-miR-143-3p
- hsa-miR-455-3p
- hsa-miR-106b-5p
- hsa-miR-8073
- hsa-miR-17-5p
- hsa-miR-20a-5p
- hsa-miR-4799-3p
- hsa-miR-124-3p
- hsa-miR-4521
- hsa-miR-548n
- hsa-miR-3622b-5p
- hsa-miR-548t-5p
- hsa-miR-192-5p
- hsa-miR-130b-3p
- hsa-miR-29b-3p
- hsa-miR-548az-5p
- hsa-miR-223-3p
- hsa-miR-2114-5p
- hsa-miR-221-5p
- hsa-miR-29c-3p
- hsa-miR-548at-5p
- hsa-miR-134-5p
- hsa-miR-519d-3p
- hsa-miR-25-3p
- hsa-miR-6126
- hsa-miR-375-3p
- hsa-miR-9-3p
- hsa-miR-4493
- hsa-miR-6791-5p
- hsa-miR-183-5p
- hsa-miR-218-5p
- hsa-miR-4292
- hsa-miR-20b-5p
- hsa-miR-4452
- hsa-miR-548ah-5p
- hsa-miR-5588-5p
- hsa-miR-29a-3p
- hsa-miR-1910-5p
- hsa-miR-4308
- hsa-miR-3609
- hsa-miR-3910
- hsa-miR-605-3p
- hsa-miR-4796-3p
- hsa-miR-186-5p
- hsa-miR-93-5p
- hsa-miR-215-5p
- hsa-miR-3529-3p
- hsa-miR-106a-5p
- hsa-miR-526b-3p
